Gene set: Infiltrating Duct Carcinoma
Species: Homo sapiens
Database: Harmonizome dataset DisGeNET Gene-Disease Associations
Link: https://www.disgenet.org/browser/0/1/0/C1412014
Set type: disease
Association: gene-disease associations curated from genetic association studies
Measurement: genetic association by data aggregation from genome-wide association and other genetic association studies

Genes (8):
TFF3 CASP3 PXN PCNA TP53 FSCN1 CXCL13 MFAP5
